# RP11-797A18.4

Organism: Homo sapiens
Source: miEAA, NPInter mature

microRNAs (1):
hsa-miR-106a-3p
